# BL2757 (CRABP2)

Organism: Homo sapiens
Source: Harmonizome dataset NURSA Protein Complexes
Set type: protein complex
Association: protein-protein complex associations by identification of protein in complex recovered using IP-MS
Measurement: protein complex by immuno-precipitation followed by mass spectrometry

Genes (132):
RBMXL1, TUBB, SMARCC2, TOP2B, U2AF1, SMARCC1, S100A9, TCOF1, TRIP13, GTF2I, FEN1, SMARCE1, NUMA1, RPL23A, RPL14, RFC3, RCN1, NUDC, HSPA6, EEF1A1, RPL18, TBL3, PBRM1, TOP2A, HCFC1,
U2AF2, EEF1A2, DKC1, EXOSC9, RIF1, COLGALT1, RFC1, RFC5, SNRNP200, TUBB4B, HSPA9, PDHX, HSPA5, HSPB1, HNRNPK, CAND1, EXOSC10, POLR1A, NOLC1, GAPDH, SF3B1, CBX8, RPS6, SYMPK, PCBP1,
RBM14, PHGDH, RPL8, TUBB6, RPL11, FBL, CCDC18, RANBP2, EIF2S1, ACTL6A, VIM, DDX39A, ALYREF, HSP90B1, ANXA2, RPS8, DDB1, RBBP4, NPM1, RRN3, DDX5, RPS4X, DDX52, HNRNPU, RFC4,
RUVBL1, DYNC1H1, MOB1A, RPS4Y1, EIF4A3, EP400, RPL7, DHX9, EPRS1, TARDBP, HSPA1B, KIF23, RACGAP1, H1-10, ACTBL2, PUF60, SFPQ, SMARCB1, RPL21, HNRNPM, PCBP2, SMARCA4, AHNAK, EIF4G1, DDX17,
HSP90AA1, TUBA1B, ATXN1L, MYH9, TUBA3E, RFC2, MATR3, HNRNPC, HDAC1, PHF10, LMNA, POLR1C, PLOD1, TUBAL3, RPLP0, HSPA1L, ILF2, ACTC1, HSP90AB1, EXOSC6, C4B, API5, NAT10, COPZ1, NDRG1,
POLDIP3, CDC5L, RUVBL2, RPS2, HSPA8, RPS3A, ACTB
